Organism: Gallus gallus
Source: Gene Ontology annotations
Aspect: biological process
Evidence codes: IBA biological aspect of ancestor; IEA electronic annotation

Genes annotated directly (4):
- ECSCR (endothelial cell surface expressed chemotaxis and apoptosis regulator): involved in, IBA
- ISM1 (isthmin 1): involved in, IBA
- SERPINF1 (serpin family F member 1): involved in, IEA; IBA
- TNMD (tenomodulin): involved in, IBA

Genes annotated directly: involved in, IEA (40):
ATP2B4, TGFB2, STAB1, CLDN5, PLK2, FOXJ2, ADGRB2, SPRY2, FASLG, PTPN6, SPRED1, DAB2IP, A0A8V0YHD2, CD36, ATF2, FBLN5, A0A8V0ZCF9, HHEX, SULF1, PDE3B, ROCK2, AGO1, VASH1, A0A8V0XYT9, ANGPT4,
STAT1, SARS1, COL4A3, HOXA5, SEMA6A, SEMA3E, TEK, FOXO4, HGS, APOA1BP, ADGRB3, RGCC, CTNNB1, MINAR1, FYN

Genes annotated directly: involved in, IBA; IEA (4):
- THBS2 (thrombospondin 2)
- LECT1 (leukocyte cell derived chemotaxin 1)
- THBS1 (thrombospondin 1)
- KRIT1 (KRIT1, ankyrin repeat containing)

Further genes annotated to more specific terms (4):
CTNND1, EPN2, CREB3L1, E2F2

GO term: negative regulation of angiogenesis
Any process that stops, prevents, or reduces the frequency, rate or extent of angiogenesis.
Identifier: GO:0016525
Synonyms: down regulation of angiogenesis; down-regulation of angiogenesis; downregulation of angiogenesis
Parent terms: is a regulation of angiogenesis; is a negative regulation of blood vessel morphogenesis
Regulates: negatively regulates angiogenesis
Child terms with annotated genes: negative regulation of sprouting angiogenesis (6); negative regulation of blood vessel branching (1)
